Organism: Homo sapiens
Source: Harmonizome dataset Pathway Commons Protein-Protein Interactions
Set type: interacting protein
Association: protein-protein associations from low-throughput or high-throughput protein-protein interaction data
Measurement: association by data aggregation

Genes (1):
- UBC (ubiquitin C)

Set: TBXAS1
thromboxane A synthase 1 (platelet). This gene encodes a member of the cytochrome P450 superfamily of enzymes. The cytochrome P450 proteins are monooxygenases which catalyze many reactions involved in drug metabolism and synthesis of cholesterol, steroids and other lipids. However, this protein is considered a member of the cytochrome P450 superfamily on the basis of sequence similarity rather than functional similarity. This endoplasmic reticulum membrane protein catalyzes the conversion of prostglandin H2 to thromboxane A2, a potent vasoconstrictor and inducer of platelet aggregation. The enzyme plays a role in several pathophysiological processes including hemostasis, cardiovascular disease, and stroke. Alternatively spliced transcript variants encoding different isoforms have been found for this gene. [provided by RefSeq, Aug 2008] (NCBI Entrez Gene Database, 6916)
Link: http://www.ncbi.nlm.nih.gov/gene/6916
